Organism: Homo sapiens
Source: Harmonizome dataset DisGeNET Gene-Disease Associations
Set type: disease
Association: gene-disease associations curated from genetic association studies
Measurement: genetic association by data aggregation from genome-wide association and other genetic association studies

Genes (12):
IL17A DEFB4A DEFB4B STAT1 DEFB103A ADAM17 ADGRV1 ATP12A ATP4A IL1B DEFB103B HLA-DMA

Gene set: Candidiasis Of The Esophagus
Link: https://www.disgenet.org/browser/0/1/0/C0239295
